phosphatidylinositol phosphate 5-phosphatase activity
Canis lupus familiaris, Gene Ontology annotations

Catalysis of the removal of the 5-phosphate group of a phosphatidylinositol phosphate.

Identifier: GO:0034595
Synonyms: phosphoinositide 5-phosphatase activity; polyphosphoinositol lipid 5-phosphatase activity
Parent terms: is a phosphatidylinositol phosphate phosphatase activity
Child terms with annotated genes: phosphatidylinositol-4,5-bisphosphate 5-phosphatase activity (8); phosphatidylinositol-3,4,5-trisphosphate 5-phosphatase activity (8); phosphatidylinositol-3,5-bisphosphate 5-phosphatase activity (1); phosphatidylinositol-5-phosphate phosphatase activity (1)
Aspect: molecular function
Evidence codes: IEA electronic annotation

Genes annotated directly (2):
- OCRL (OCRL inositol polyphosphate-5-phosphatase): enables, IEA
- INPP5K (inositol polyphosphate-5-phosphatase K): enables, IEA

Further genes annotated to more specific terms (10):
- FIG4 (FIG4 phosphoinositide 5-phosphatase)
- INPP5B (inositol polyphosphate-5-phosphatase B)
- INPP5D (inositol polyphosphate-5-phosphatase D)
- INPP5E (inositol polyphosphate-5-phosphatase E)
- INPP5J (inositol polyphosphate-5-phosphatase J)
- INPPL1 (inositol polyphosphate phosphatase like 1)
- PTPMT1 (protein tyrosine phosphatase mitochondrial 1)
- PTPRQ (protein tyrosine phosphatase receptor type Q)
- SYNJ1 (synaptojanin 1)
- SYNJ2 (synaptojanin 2)
